Structure: central nervous system ganglion
Species: Mus musculus
Database: Alliance of Genome Resources curated wild-type expression
Identifier: EMAPA:16658
Parent terms: is a ganglion; part of central nervous system
Child terms with annotated genes: cranial ganglion (3785); cranial preganglion (113)
Aspect: anatomical structure
Further genes annotated only to more specific terms: 3550

Genes expressed here (305):
- Hnrnpll: (TS21, RNA in situ) PMID:16033648
- Lypd1: (TS23, RNA in situ) PMID:21267068
- Snrpa1 (small nuclear ribonucleoprotein polypeptide A'): (TS21, RNA in situ) PMID:16033648
- Ddx19a (DEAD box helicase 19a): (TS21, RNA in situ) PMID:16033648
- Pabpc6: (TS21, RNA in situ) PMID:16033648
- Snrpe: (TS21, RNA in situ) PMID:16033648
- Srek1ip1: (TS21, RNA in situ) PMID:16033648
- Srsf2 (serine and arginine-rich splicing factor 2): (TS21, RNA in situ) PMID:16033648
- Ptbp1 (polypyrimidine tract binding protein 1): (TS21, RNA in situ) PMID:16033648
- Polr1b: (TS21, RNA in situ) PMID:16033648
- Jph3: (TS23, RNA in situ) PMID:14559359
- A1cf: (TS21, RNA in situ) PMID:16033648
- U2surp: (TS21, RNA in situ) PMID:16033648
- Sox10 (SRY (sex determining region Y)-box 10): (TS15, knock-in reporter) PMID:17897962
- Tubb3: (TS15, immunohistochemistry) PMID:24839873
- Rbm8a: (TS21, RNA in situ) PMID:16033648
- Snrnp35 (small nuclear ribonucleoprotein 35 (U11/U12)): (TS21, RNA in situ) PMID:16033648
- Rbmxl2: (TS21, RNA in situ) PMID:16033648
- Map3k12: (TS18, immunohistochemistry) PMID:15749080
- Zcchc12: (TS21, RNA in situ) PMID:16033648
- Marf1: (TS21, RNA in situ) PMID:16033648
- Crnkl1 (crooked neck pre-mRNA splicing factor 1): (TS21, RNA in situ) PMID:16033648
- Hnrnpa1: (TS21, RNA in situ) PMID:16033648
- Tfip11: (TS21, RNA in situ) PMID:16033648
- Ago2: (TS21, RNA in situ) PMID:16033648
- Cnbp: (TS21, RNA in situ) PMID:16033648
- Pno1: (TS21, RNA in situ) PMID:16033648
- Ptcd1: (TS21, RNA in situ) PMID:16033648
- Sf3b6 (splicing factor 3B, subunit 6): (TS21, RNA in situ) PMID:16033648
- Rexo5: (TS21, RNA in situ) PMID:16033648
- Rpl10: (TS15, immunohistochemistry) PMID:10234813
- Ptbp3 (polypyrimidine tract binding protein 3): (TS21, RNA in situ) PMID:16033648
- Pcbp3: (TS21, RNA in situ) PMID:16033648
- Atp1b1: (TS23, RNA in situ) PMID:21267068
- Alyref: (TS21, RNA in situ) PMID:16033648
- Ptcd2: (TS21, RNA in situ) PMID:16033648
- Myef2: (TS21, RNA in situ) PMID:16033648
- Ppargc1a: (TS21, RNA in situ) PMID:16033648
- U2af1: (TS21, RNA in situ) PMID:16033648
- Hrk (harakiri, BCL2 interacting protein (contains only BH3 domain)): (TS21, RNA in situ) PMID:17535852
- Ppargc1b: (TS21, RNA in situ) PMID:16033648
- Zcchc4: (TS21, RNA in situ) PMID:16033648
- Pnpt1: (TS21, RNA in situ) PMID:16033648
- Nudt21: (TS21, RNA in situ) PMID:16033648
- Csad: (TS21, RNA in situ) PMID:16033648
- Zcchc13: (TS21, RNA in situ) PMID:16033648
- Brwd1: (TS21, RNA in situ) PMID:16033648
- Pcbp2 (poly(rC) binding protein 2): (TS21, RNA in situ) PMID:16033648
- Pinx1: (TS21, RNA in situ) PMID:16033648
- Gata3 (GATA binding protein 3): (TS19, RNA in situ) PMID:10357893; (TS18, RNA in situ) PMID:10357893; 1 more
- Kcnb2 (potassium voltage gated channel, Shab-related subfamily, member 2): (TS22, RNA in situ) PMID:20015959
- Ago3: (TS21, RNA in situ) PMID:16033648
- Sart3: (TS21, RNA in situ) PMID:16033648
- Igf2bp3: (TS21, RNA in situ) PMID:16033648
- Rnpep: (TS21, RNA in situ) PMID:16033648
- Pcbp4: (TS21, RNA in situ) PMID:16033648
- Rbmy: (TS21, RNA in situ) PMID:16033648
- Hmgcr: (TS19, RNA in situ) PMID:12829805
- Npr2: (TS17, RNA in situ) PMID:15196958
- Rbmxl1 (RNA binding motif protein, X-linked like-1): (TS21, RNA in situ) PMID:16033648
- Rbm11: (TS21, RNA in situ) PMID:16033648
- Neurod1: (TS15, RNA in situ) PMID:18703040
- Srek1: (TS21, RNA in situ) PMID:16033648
- Hnrnpf: (TS21, RNA in situ) PMID:16033648
- Khdrbs2: (TS21, RNA in situ) PMID:16033648
- Bicc1: (TS21, RNA in situ) PMID:16033648
- Ilf3: (TS21, RNA in situ) PMID:16033648
- Rbfox3: (TS21, RNA in situ) PMID:16033648
- Tnrc6a: (TS21, RNA in situ) PMID:16033648
- Sfrp1: (TS23, RNA in situ) PMID:9739103
- Rbmx: (TS21, RNA in situ) PMID:16033648
- G3bp2: (TS21, RNA in situ) PMID:16033648
- Dnd1: (TS21, RNA in situ) PMID:16033648
- Gle1: (TS21, RNA in situ) PMID:16033648
- Ssb: (TS21, RNA in situ) PMID:16033648
- Bhlhe41: (TS17, RNA in situ) PMID:12175508
- Prmt3: (TS21, RNA in situ) PMID:16033648
- Snrnp70: (TS21, RNA in situ) PMID:16033648
- Stau2: (TS21, RNA in situ) PMID:16033648
- Igf2bp1: (TS21, RNA in situ) PMID:16033648
- Ccl2: (TS23, RNA in situ) PMID:21267068
- Uchl1: (TS20, immunohistochemistry) PMID:12798294
- Eif3b: (TS21, RNA in situ) PMID:16033648
- Zrsr2-ps1: (TS21, RNA in situ) PMID:16033648
- Vhl: (TS21, RNA in situ) PMID:8521303
- Fxr1: (TS21, RNA in situ) PMID:16033648
- Rbm28: (TS21, RNA in situ) PMID:16033648
- Rbms1: (TS21, RNA in situ) PMID:16033648
- Enox2 (ecto-NOX disulfide-thiol exchanger 2): (TS21, RNA in situ) PMID:16033648
- Hnrnpab: (TS21, RNA in situ) PMID:16033648
- Bcs1l: (TS26, immunohistochemistry) PMID:17049929; (TS23, immunohistochemistry) PMID:17049929; 3 more
- Rbm14: (TS21, RNA in situ) PMID:16033648
- Nono: (TS21, RNA in situ) PMID:16033648
- Tnrc6c: (TS21, RNA in situ) PMID:16033648
- U2af2 (U2 small nuclear ribonucleoprotein auxiliary factor (U2AF) 2): (TS21, RNA in situ) PMID:16033648
- Tardbp: (TS21, RNA in situ) PMID:16033648
- Top3a: (TS21, RNA in situ) PMID:16033648
- Lsm6: (TS21, RNA in situ) PMID:16033648
- Prpf8: (TS21, RNA in situ) PMID:16033648
- Nr5a2: (TS22, RNA in situ) PMID:10559496
- Zcchc7: (TS21, RNA in situ) PMID:16033648
- Adam5: (TS21, RNA in situ) PMID:16033648
- Rpl5: (TS21, RNA in situ) PMID:16033648
- Tmeff1: (TS20, RNA in situ) PMID:11404089; (TS19, RNA in situ) PMID:11404089
- Mirg: (TS21, RNA in situ) PMID:22033866
- Sf3b1: (TS21, RNA in situ) PMID:16033648
- Rdm1: (TS21, RNA in situ) PMID:16033648
- Rbm18 (RNA binding motif protein 18): (TS21, RNA in situ) PMID:16033648
- Sf3a1: (TS21, RNA in situ) PMID:16033648
- Tdrkh: (TS21, RNA in situ) PMID:16033648
- Pspc1: (TS21, RNA in situ) PMID:16033648
- Fubp1: (TS21, RNA in situ) PMID:16033648
- Raver2: (TS21, RNA in situ) PMID:16033648
- Rbms3: (TS21, RNA in situ) PMID:16033648
- Gata2: (TS19, RNA in situ) PMID:10357893; (TS17, RNA in situ) PMID:10357893; 1 more
- Rbm12b1: (TS21, RNA in situ) PMID:16033648
- Cops5: (TS21, RNA in situ) PMID:16033648
- Gemin2 (gem nuclear organelle associated protein 2): (TS21, RNA in situ) PMID:16033648
- Hnrnpa3: (TS21, RNA in situ) PMID:16033648
- Adar: (TS21, RNA in situ) PMID:16033648
- Piwil2: (TS21, RNA in situ) PMID:16033648
- Srsf11: (TS21, RNA in situ) PMID:16033648
- Tlr5: (TS21, RNA in situ) PMID:16033648
- Qki: (TS21, RNA in situ) PMID:16033648
- G3bp1: (TS21, RNA in situ) PMID:16033648
- Cpsf7: (TS21, RNA in situ) PMID:16033648
- Ptbp2: (TS21, RNA in situ) PMID:16033648
- Celf6 (CUGBP, Elav-like family member 6): (TS21, RNA in situ) PMID:16033648
- Adad2: (TS21, RNA in situ) PMID:16033648
- Strip1: (TS23, RNA in situ) PMID:21267068
- Hnrnpdl: (TS21, RNA in situ) PMID:16033648
- Son: (TS21, RNA in situ) PMID:16033648
- Rbm15b: (TS21, RNA in situ) PMID:16033648
- Taf15: (TS21, RNA in situ) PMID:16033648
- Khdrbs3: (TS21, RNA in situ) PMID:16033648
- Prpf3 (pre-mRNA processing factor 3): (TS21, RNA in situ) PMID:16033648
- Scg3: (TS23, RNA in situ) PMID:21267068
- Sfpq: (TS21, RNA in situ) PMID:16033648
- Sf3b3: (TS21, RNA in situ) PMID:16033648
- Rbm12: (TS21, RNA in situ) PMID:16033648
- Tra2a (transformer 2 alpha): (TS21, RNA in situ) PMID:16033648
- Carm1: (TS21, RNA in situ) PMID:16033648
- Prkra (protein kinase, interferon inducible double stranded RNA dependent activator): (TS21, RNA in situ) PMID:16033648
- Mex3a: (TS21, RNA in situ) PMID:16033648
- Rnps1: (TS21, RNA in situ) PMID:16033648
- Ppie: (TS21, RNA in situ) PMID:16033648
- Cpeb1: (TS21, RNA in situ) PMID:16033648
- Pprc1: (TS21, RNA in situ) PMID:16033648
- Ewsr1: (TS21, RNA in situ) PMID:16033648
- Sub1: (TS21, RNA in situ) PMID:16033648
- Rbm3: (TS21, RNA in situ) PMID:16033648
- Nol8: (TS21, RNA in situ) PMID:16033648
- Rbm45: (TS21, RNA in situ) PMID:16033648
- Nup88: (TS21, RNA in situ) PMID:16033648
- Cdc40: (TS21, RNA in situ) PMID:16033648
- Celf2 (CUGBP, Elav-like family member 2): (TS21, RNA in situ) PMID:16033648
- Lsm4: (TS21, RNA in situ) PMID:16033648
- Aggf1: (TS21, RNA in situ) PMID:16033648
- Prmt1: (TS21, RNA in situ) PMID:16033648
- Scaf8: (TS21, RNA in situ) PMID:16033648
- Vmn1r26: (TS21, RNA in situ) PMID:16033648
- Bmp6: (TS15, immunohistochemistry) PMID:8421061
- Zrsr2: (TS21, RNA in situ) PMID:16033648
- Rbm43: (TS21, RNA in situ) PMID:16033648
- Trnau1ap (tRNA selenocysteine 1 associated protein 1): (TS21, RNA in situ) PMID:16033648
- Tra2b: (TS21, RNA in situ) PMID:16033648
- Pdha1 (pyruvate dehydrogenase E1 alpha 1): (TS23, immunohistochemistry) PMID:7510589
- Snrpf: (TS21, RNA in situ) PMID:16033648
- Pabpc4: (TS21, RNA in situ) PMID:16033648
- Rbm5: (TS21, RNA in situ) PMID:16033648
- Acvr2a: (TS20, RNA in situ) PMID:7821227
- Utrn: (TS20, RNA in situ) PMID:8589441; (TS23, RNA in situ) PMID:8589441
- Spen: (TS21, RNA in situ) PMID:16033648
- Ppef1 (protein phosphatase with EF hand calcium-binding domain 1): (TS24, RNA in situ) PMID:9215685
- Tut1: (TS21, RNA in situ) PMID:16033648
- Ranbp3: (TS21, RNA in situ) PMID:16033648
- Nrarp: (TS15, RNA in situ) PMID:11783997
- Elavl4: (TS21, RNA in situ) PMID:16033648
- Sltm: (TS21, RNA in situ) PMID:16033648
- Tgs1: (TS21, RNA in situ) PMID:16033648
- Hnrnpr: (TS21, RNA in situ) PMID:16033648
- Elavl2: (TS21, RNA in situ) PMID:16033648
- Dazap1: (TS21, RNA in situ) PMID:16033648
- Sf1: (TS21, RNA in situ) PMID:16033648
- Gap43: (TS15, immunohistochemistry) PMID:12106019; (TS15, RNA in situ) PMID:12106019
- Esrp1: (TS21, RNA in situ) PMID:16033648
- Esrrg: (TS26, RNA in situ) PMID:11025225
- Elavl3: (TS21, RNA in situ) PMID:16033648
- Hnrnpl: (TS21, RNA in situ) PMID:16033648
- Hnrnpk: (TS21, RNA in situ) PMID:16033648
- Hs6st1: (TS23, RNA in situ) PMID:21267068
- Nova2: (TS21, RNA in situ) PMID:16033648
- Gpatch1: (TS21, RNA in situ) PMID:16033648
- Slc17a5: (TS23, immunohistochemistry) PMID:16023578
- Rbm38: (TS21, RNA in situ) PMID:16033648
- Peg10: (TS21, RNA in situ) PMID:16033648
- Nucleolin: (TS21, RNA in situ) PMID:16033648
- Uhmk1: (TS21, RNA in situ) PMID:16033648
- Cmtr1: (TS21, RNA in situ) PMID:16033648
- 1700128F08Rik: (TS21, RNA in situ) PMID:16033648
- Dag1: (TS23, RNA in situ) PMID:8589441; (TS20, RNA in situ) PMID:8589441
- Dnajb5: (TS23, RNA in situ) PMID:21267068
- Rbms2: (TS21, RNA in situ) PMID:16033648
- Rbm4: (TS21, RNA in situ) PMID:16033648
- Zcchc10: (TS21, RNA in situ) PMID:16033648
- Rbpms: (TS21, RNA in situ) PMID:16033648
- Larp7 (La ribonucleoprotein 7, transcriptional regulator): (TS21, RNA in situ) PMID:16033648
- Snrpb2: (TS21, RNA in situ) PMID:16033648
- Mllt11: (TS15, RNA in situ) PMID:24839873
- Snrnp200: (TS21, RNA in situ) PMID:16033648
- Cdk14: (TS22, RNA in situ) PMID:9547506
- Dazl: (TS21, RNA in situ) PMID:16033648
- Rbfox1: (TS21, RNA in situ) PMID:16033648
- Srsf6: (TS21, RNA in situ) PMID:16033648
- Ddx39a: (TS21, RNA in situ) PMID:16033648
- Zcchc17: (TS21, RNA in situ) PMID:16033648
- Raly (hnRNP-associated with lethal yellow): (TS21, RNA in situ) PMID:16033648
- Gpank1: (TS21, RNA in situ) PMID:16033648
- Thumpd3: (TS21, RNA in situ) PMID:16033648
- Pum1: (TS21, RNA in situ) PMID:16033648
- Srsf10: (TS21, RNA in situ) PMID:16033648
- Celf5: (TS21, RNA in situ) PMID:16033648
- Sod2: (TS23, RNA in situ) PMID:21710439; (TS22, RNA in situ) PMID:21710439; 10 more
- Srsf5: (TS21, RNA in situ) PMID:16033648
- Zfp638: (TS21, RNA in situ) PMID:16033648
- Nxf7: (TS21, RNA in situ) PMID:16033648
- Pabpn1: (TS21, RNA in situ) PMID:16033648
- Dhx30: (TS21, RNA in situ) PMID:16033648
- Palm: (TS23, RNA in situ) PMID:21267068
- Sf3b4: (TS21, RNA in situ) PMID:16033648
- Hsd17b7: (TS19, RNA in situ) PMID:12829805
- Rb1cc1: (TS25, immunohistochemistry) PMID:15375585
- Gpatch4: (TS21, RNA in situ) PMID:16033648
- Srsf1: (TS21, RNA in situ) PMID:16033648
- Rbm10: (TS21, RNA in situ) PMID:16033648
- Msi2 (musashi RNA-binding protein 2): (TS21, RNA in situ) PMID:16033648
- Tial1: (TS21, RNA in situ) PMID:16033648
- Strbp: (TS21, RNA in situ) PMID:16033648
- Cirbp: (TS21, RNA in situ) PMID:16033648
- Rbm25: (TS21, RNA in situ) PMID:16033648
- Syncrip: (TS21, RNA in situ) PMID:16033648
- Ppil4: (TS21, RNA in situ) PMID:16033648
- Akap1: (TS21, RNA in situ) PMID:16033648
- Dvl1: (TS25, RNA in situ) PMID:16487141
- Nxt1: (TS21, RNA in situ) PMID:16033648
- Dmd: (TS23, RNA in situ) PMID:8589441; (TS20, RNA in situ) PMID:8589441
- Prpf18: (TS21, RNA in situ) PMID:16033648
- Dhx9: (TS21, RNA in situ) PMID:16033648
- Hnrnpc: (TS21, RNA in situ) PMID:16033648
- Pcgf1: (TS21, RNA in situ) PMID:11287196
- Alkbh8: (TS21, RNA in situ) PMID:16033648
- Supt7l: (TS21, RNA in situ) PMID:16033648
- Atxn7: (TS23, RNA in situ) PMID:21267068
- Ago4: (TS21, RNA in situ) PMID:16033648
- Celf1: (TS21, RNA in situ) PMID:16033648
- Rbm22: (TS21, RNA in situ) PMID:16033648
- Nxf2: (TS21, RNA in situ) PMID:16033648
- Fxr2 (FMR1 autosomal homolog 2): (TS21, RNA in situ) PMID:16033648
- Tia1: (TS21, RNA in situ) PMID:16033648
- Hnrnpd: (TS21, RNA in situ) PMID:16033648
- Sf3a3: (TS21, RNA in situ) PMID:16033648
- Lsm7: (TS21, RNA in situ) PMID:16033648
- Tdrd12: (TS21, RNA in situ) PMID:16033648
- Pabpc1: (TS21, RNA in situ) PMID:16033648
- Grsf1: (TS21, RNA in situ) PMID:16033648
- Zcchc18: (TS21, RNA in situ) PMID:16033648
- Met: (TS18, RNA in situ) PMID:10725250; (TS21, RNA in situ) PMID:10725250; 1 more
- Fus: (TS21, RNA in situ) PMID:16033648
- Ncoa3: (TS21, RNA in situ) PMID:16033648
- Lsm3: (TS21, RNA in situ) PMID:16033648
- Nxf1: (TS21, RNA in situ) PMID:16033648
- Alyref2: (TS21, RNA in situ) PMID:16033648
- Khdrbs1 (KH domain containing, RNA binding, signal transduction associated 1): (TS21, RNA in situ) PMID:16033648
- Isl1: (TS20, RNA in situ) PMID:10725250; (TS21, RNA in situ) PMID:10725250; 1 more
- Eif4a1: (TS21, RNA in situ) PMID:16033648
- Snd1: (TS21, RNA in situ) PMID:16033648
- Rn7sk: (TS21, RNA in situ) PMID:16033648
- Jph4: (TS23, RNA in situ) PMID:14559359
- Setd1b: (TS21, RNA in situ) PMID:16033648
- Rufy2: (TS21, RNA in situ) PMID:16033648
- Dclre1b: (TS21, RNA in situ) PMID:16033648
- Arfgef2 (ARF guanine nucleotide exchange factor 2): (TS25, RNA in situ) PMID:16320251
- Mak16: (TS21, RNA in situ) PMID:16033648
- Hmox1: (TS23, RNA in situ) PMID:21267068
- Msi1: (TS21, RNA in situ) PMID:16033648
- Atp6v1h: (TS23, RNA in situ) PMID:21267068
- Prmt6: (TS21, RNA in situ) PMID:16033648
- Cpeb4 (cytoplasmic polyadenylation element binding protein 4): (TS21, RNA in situ) PMID:16033648
- Prpf6: (TS21, RNA in situ) PMID:16033648
- Cpsf1: (TS21, RNA in situ) PMID:16033648
- Dus2: (TS21, RNA in situ) PMID:16033648
- Mrpl44: (TS21, RNA in situ) PMID:16033648
- Acin1: (TS21, RNA in situ) PMID:16033648
- Mcc: (TS19, knock-in reporter) PMID:22016184; (TS20, knock-in reporter) PMID:22016184
- Snrpg: (TS21, RNA in situ) PMID:16033648
- Rbm41: (TS21, RNA in situ) PMID:16033648
- Nefm: (TS16, immunohistochemistry) PMID:17954614; (TS16, immunohistochemistry) PMID:11784044; 1 more
- Srsf4: (TS21, RNA in situ) PMID:16033648
- Boll: (TS21, RNA in situ) PMID:16033648
- Zcrb1: (TS21, RNA in situ) PMID:16033648
- Srrm1: (TS21, RNA in situ) PMID:16033648
- Tmcc1: (TS20, RNA in situ) PMID:15953540
- Snrpa: (TS21, RNA in situ) PMID:16033648
- Stau1: (TS21, RNA in situ) PMID:16033648
- Fmr1: (TS21, RNA in situ) PMID:16033648
